# Class C/3 (Metabotropic glutamate/pheromone receptors)

Organism: Homo sapiens
Source: Harmonizome dataset Reactome Pathways 2014
Set type: pathway

Genes (40):
- CASR (calcium sensing receptor)
- GABBR1 (gamma-aminobutyric acid type B receptor subunit 1)
- GABBR2 (gamma-aminobutyric acid type B receptor subunit 2)
- GPRC6A (G protein-coupled receptor class C group 6 member A)
- GRM1 (glutamate metabotropic receptor 1)
- GRM2 (glutamate metabotropic receptor 2)
- GRM3 (glutamate metabotropic receptor 3)
- GRM4 (glutamate metabotropic receptor 4)
- GRM5 (glutamate metabotropic receptor 5)
- GRM6 (glutamate metabotropic receptor 6)
- GRM7 (glutamate metabotropic receptor 7)
- GRM8 (glutamate metabotropic receptor 8)
- TAS1R1 (taste 1 receptor member 1)
- TAS1R2 (taste 1 receptor member 2)
- TAS1R3 (taste 1 receptor member 3)
- TAS2R1 (taste 2 receptor member 1)
- TAS2R10 (taste 2 receptor member 10)
- TAS2R13 (taste 2 receptor member 13)
- TAS2R14 (taste 2 receptor member 14)
- TAS2R16 (taste 2 receptor member 16)
- TAS2R19 (taste 2 receptor member 19)
- TAS2R20 (taste 2 receptor member 20)
- TAS2R3 (taste 2 receptor member 3)
- TAS2R30 (taste 2 receptor member 30)
- TAS2R31 (taste 2 receptor member 31)
- TAS2R38 (taste 2 receptor member 38)
- TAS2R39 (taste 2 receptor member 39)
- TAS2R4 (taste 2 receptor member 4)
- TAS2R40 (taste 2 receptor member 40)
- TAS2R41 (taste 2 receptor member 41)
- TAS2R42 (taste 2 receptor member 42)
- TAS2R43 (taste 2 receptor member 43)
- TAS2R45 (taste 2 receptor member 45)
- TAS2R46 (taste 2 receptor member 46)
- TAS2R5 (taste 2 receptor member 5)
- TAS2R50 (taste 2 receptor member 50)
- TAS2R60 (taste 2 receptor member 60)
- TAS2R7 (taste 2 receptor member 7)
- TAS2R8 (taste 2 receptor member 8)
- TAS2R9 (taste 2 receptor member 9)

Link: http://www.reactome.org/PathwayBrowser/#/R-HSA-420499
